microRNA set: Chromosome 11
Species: Gallus gallus
Database: miEAA, miRBase Chromosomes precursor

microRNAs (16):
- gga-mir-1785
- gga-mir-6709
- gga-mir-6589
- gga-mir-6667
- gga-mir-1560
- gga-mir-138-2
- gga-mir-1634-1
- gga-mir-1699
- gga-mir-1789
- gga-mir-1791
- gga-mir-140
- gga-mir-1616
- gga-mir-1643
- gga-mir-6595
- gga-mir-1571
- gga-mir-12219
